Organism: Homo sapiens
Source: miEAA, miRTarBase mature

microRNAs (34):
- hsa-miR-125b-2-3p
- hsa-miR-214-5p
- hsa-miR-24-3p
- hsa-miR-26b-5p
- hsa-miR-302c-3p
- hsa-miR-3190-5p
- hsa-miR-335-5p
- hsa-miR-340-5p
- hsa-miR-3926
- hsa-miR-4284
- hsa-miR-4303
- hsa-miR-4445-5p
- hsa-miR-4457
- hsa-miR-4649-3p
- hsa-miR-4755-3p
- hsa-miR-490-3p
- hsa-miR-5004-3p
- hsa-miR-5008-5p
- hsa-miR-513b-5p
- hsa-miR-5189-3p
- hsa-miR-520f-3p
- hsa-miR-548s
- hsa-miR-5586-3p
- hsa-miR-5693
- hsa-miR-6089
- hsa-miR-6514-3p
- hsa-miR-6811-3p
- hsa-miR-6847-3p
- hsa-miR-6849-3p
- hsa-miR-7151-5p
- hsa-miR-7162-3p
- hsa-miR-7977
- hsa-miR-8078
- hsa-miR-885-5p

microRNA set: GREB1
